Microtus chrotorrhinus: curated Gene Ontology annotations
Source: UniProt-GOA
Evidence codes: ISS sequence or structural similarity

mitochondrial inner membrane (cellular component, GO:0005743)
- MT-CYB (Cytochrome b): located in, ISS
